Organism: Homo sapiens
Source: Harmonizome dataset DisGeNET Gene-Disease Associations
Set type: disease
Association: gene-disease associations curated from genetic association studies
Measurement: genetic association by data aggregation from genome-wide association and other genetic association studies

Genes (19):
- ACAN (aggrecan)
- CANX (calnexin)
- COL10A1 (collagen type X alpha 1 chain)
- COL2A1 (collagen type II alpha 1 chain)
- COL9A1 (collagen type IX alpha 1 chain)
- COL9A2 (collagen type IX alpha 2 chain)
- COL9A3 (collagen type IX alpha 3 chain)
- COMP (cartilage oligomeric matrix protein)
- DCN (decorin)
- DMD (dystrophin)
- EPHA3 (EPH receptor A3)
- FGFR3 (fibroblast growth factor receptor 3)
- GLS (glutaminase)
- HAPLN1 (hyaluronan and proteoglycan link protein 1)
- MATN3 (matrilin 3)
- MMRN1 (multimerin 1)
- P4HB (prolyl 4-hydroxylase subunit beta)
- SCN8A (sodium voltage-gated channel alpha subunit 8)
- SPARC (secreted protein acidic and cysteine rich)

Set: Pseudoachondroplasia
An osteochondrodysplasia that has_material_basis_in mutations in the COMP gene which results_in short limb dwarfism. (Human Disease Ontology, DOID_0080047)
Link: https://www.disgenet.org/browser/0/1/0/C0410538
